# PMC6547541-13059 2019 1713 MOESM2 ESM.xlsx-PageRank DN-Unnamed 22

Organism: Homo sapiens
Source: Enrichr library Rummagene signatures
Set type: gene sets mined from supplementary tables of open-access papers
Resource: https://rummagene.com/

Labelled down (319):
BHLHA15, BUD23, CAMK1, CAMK1D, CBX4, CC2D1A, CCNE1, CCNH, CD4, CDH13, CDK9, CDX2, CEBPA, CEBPD, CEBPG, CELSR2, CHMP1A, CILK1, CTDSP1, CTNNBIP1, DAPK3, DAXX, DDX11, DDX11L8, DDX12P,
DDX6, DNM2, DNTTIP1, E2F1, E2F3, EBF1, EDC3, EEF2, EGFR, EGLN2, EIF2AK3, EIF2AK4, EIF4G1, ELAVL1, ELP1, EP300, ERCC3, ERP29, ESR1, ETS1, EXOSC5, F2, F2RL1, FBXW11, FGF10,
FRMD8, FRMD8P1, FZD2, FZD5, G6PC1, GATC, GPRC5C, GSPT1, GTF2H4, GTF2IRD1, GTF3C1, HAMP, HCFC1, HES6, HGS, HIF1A, HINT1, HIRA, HMGA1, HNRNPA0, HNRNPAB, HNRNPR, HNRNPUL1, HOXB2, HSBP1,
HSF1, IGF2, ILK, INO80E, INPPL1, IRAK1, IRF5, IRF6, IRF7, ITGA6, JUN, KAT5, KDM2A, KDM5C, KDM6A, KHSRP, KLF6, LANCL2, LEFTY1, LEPR, LGR4, LMNA, LSM14A, LTF, MACROH2A2,
MAF1, MAN2B1, MAP2K3, MAP3K5, MBTD1, MECP2, MED1, MED12, MED15, MED22, MED25, MED31, MEGF8, MET, MGRN1, MICAL2, MIF4GD, MKKS, MKNK2, MLLT1, MN1, MNAT1, MNDA, MNT, MNX1,
MORF4L1, MPV17L2, MRTFA, MRTFB, MTA1, MYBBP1A, MYBL2, NAA60, NACC1, NCOA2, NEDD4L, NFE2L3, NFIA, NFKB2, NFKBIB, NFKBIL1, NFYC, NKX6-1, NME1-NME2, NME2, NME2P1, NOS1, NPAS2, NR2F2, NR2F6,
NR5A2, NSD3, NUP85, OLIG1, ONECUT1, ORC1, OTUD7B, OVOL1, P2RY1, PARP10, PATZ1, PAWR, PBX1, PCK1, PDPK1, PDPK2P, PFDN1, PIM1, PINK1, PIR, PIWIL2, PKIG, PLA2G10, PLA2G1B, PNRC1,
POFUT1, POLD1, POLR2H, PPRC1, PRCC, PRDM16, PRKCSH, PRKD2, PRKDC, PROX1, PSMB10, PTGES2, PTK2B, PTPN22, PYHIN1, RAB27A, RAF1, RALY, RB1CC1, RBM14, RBM14-RBM4, RBM15B, RBM39, RBPJ, RBPMS2,
RBX1, REL, RGS2, RHOG, RLIM, RNF40, RNF41, RPL39, RPL7, RPL9, RPLP0, RPLP0P6, RPS2, RPS6KB2, RTF1, RUVBL2, S1PR1, SAFB2, SALL2, SAMHD1, SATB1, SAV1, SCAP, SCRT2, SEC16B,
SETD7, SF3B4, SFPQ, SIRT6, SIRT7, SIX3, SLC9A1, SMAD1, SMAD6, SMARCA2, SMARCB1, SMARCD1, SMARCD3, SMG5, SMO, SMYD3, SNAPC5, SNRNP70, SNRPA, SPRED2, SRCAP, SRPK1, SRSF9, SSB, STAT1,
STRAP, SUPT5H, TADA3, TAF11, TAF6, TAF8, TARBP2, TBL1X, TBL1Y, TCF3, TCF7L1, TET2, TFE3, TGIF2, THRAP3, TICAM1, TIPARP, TNFRSF1B, TNFSF13, TNIP2, TOB2, TOP1, TP53INP1, TRIB2, TRIM11,
TRIM24, TRIM38, TRIM62, TRIM8, TSKU, TSPAN8, U2AF2, UBXN2A, USP16, USP21, VARS2, VTN, WDR5, WWC1, XRCC6, YAP1, ZBTB16, ZBTB22, ZBTB7A, ZFHX3, ZFP36, ZMIZ2, ZNF205, ZNF213, ZNF219,
ZNF324, ZNF324B, ZNF362, ZNF444, ZNF511, ZNF513, ZNF592, ZNF597, ZNF598, ZNF629, ZNF664, ZNF667, ZNF704, ZNF710, ZNF768, ZNF775, ZNF880, ZXDA, ZXDB

Study: PMC6547541
